hsa-miR-1271-3p
Homo sapiens, DIANA-TarBase v9

Targets supported by HITS-CLIP (740):
ABCA2, ABCA3, ABHD12, ABI2, ACO1, ACO2, ACTN1, ACTR2, ADAM22, ADAMTS4, ADCY1, ADD1, ADGRL2, AEBP1, AFF2, AGAP1, AGAP2, AGPS, AHCYL1, AHDC1, AK6, ALDH1A1, ALDH1L1, ALG9, ALPL,
AMBRA1, ANKRD11, ANKRD36, AP1M1, APBB1, APBB2, APBB3, APLP2, ARHGAP21, ARHGAP32, ARHGDIA, ARHGEF10L, ARHGEF17, ARHGEF3, ARID1A, ARID1B, ARID2, ARID5B, ARL4C, ARNT2, ARRDC3, ASCC1, ASCC3, ASH1L, ASS1,
ATAD2, ATF7IP, ATG7, ATL3, ATP2B4, ATP5PB, ATP6V1E1, ATR, ATRN, ATRNL1, ATXN1L, ATXN3, AXL, BAG5, BAIAP3, BCL6, BCL7A, BIN1, BIRC6, BMI1, BORCS7, BORCS7-ASMT, BRD1, BTAF1, BTBD7,
BTG2, BZW1, C11orf24, C1QTNF4, C1S, C2orf80, C7orf25, C9orf72, CAB39, CAB39L, CACNA2D3, CADM2, CALD1, CAMTA2, CAPN7, CAPRIN1, CARM1, CARS1, CBLN1, CCAR1, CCDC22, CCDC88A, CCNT2, CDC16, CDC73,
CDH10, CDH11, CDH13, CDH4, CDK13, CDON, CELSR2, CEP170, CEP70, CERS1, CHD2, CHMP7, CHPT1, CHRM2, CIT, CKAP5, CLASP2, CLCN3, CLEC16A, CLINT1, CLSTN3, CLTC, CNIH1, CNNM1, CNOT1,
CNOT11, CNOT2, CNOT3, CNOT6L, CNR1, CNTNAP2, COG5, COL11A1, COL4A1, COLEC12, COLGALT1, COPG2, CPEB2, CPEB3, CPNE4, CPNE8, CPSF3, CREBBP, CSGALNACT1, CSRNP3, CTBP2, CTPS2, CTTNBP2NL, CYBB, DAAM1,
DACH2, DAPK1, DAPK2, DCAF8, DCP1A, DCTN1, DCX, DDB1, DDX1, DDX17, DDX21, DDX23, DDX3Y, DDX5, DENND4B, DGKE, DHCR24, DHPS, DHX9, DICER1, DIP2C, DMTF1, DMXL1, DNAH6, DNAJA1,
DNAJB2, DNAJC6, DNER, DNHD1, DOCK9, DSCAML1, DST, DYNC1H1, DYNC1LI2, DYRK1A, EDEM3, EDN1, EEF1G, EEPD1, EFTUD2, EGR3, EHD3, EIF2AK4, EIF3H, EIF5, ELAC2, ELAVL1, ELF2, ELOVL5, EMC3,
EMC4, EMILIN1, EML5, ENDOD1, ENPP2, ENSG00000197991, ENSG00000249240, ENSG00000255508, ENSG00000256646, ENSG00000258465, ENSG00000258529, ENSG00000258674, ENSG00000268643, ENSG00000273217, ENSG00000285330, ENSG00000285589, ENSG00000285708, ENSG00000285868, ENSG00000285991, ENSG00000286192, ENSG00000288053, ENSG00000288698, ENSG00000290315, ENTPD1, ENTREP3,
EPHX1, EPM2AIP1, EPS15, ERCC3, ESF1, ETV5, EXTL3, FAM120C, FAM13B, FARP1, FAXC, FBXW9, FEM1C, FER, FEZ1, FIBP, FIP1L1, FLRT2, FMR1, FN1, FNBP1L, FNBP4, FNDC3B, FNDC9, FOCAD,
FOXJ3, FOXO3, FOXP1, FRS2, FUBP1, FYRD1, GABBR2, GAL3ST3, GANAB, GART, GAS7, GCN1, GEMIN5, GGNBP2, GIGYF2, GLS, GNA11, GNB5, GOLPH3, GORASP2, GOSR2, GPCPD1, GPR84, GPT2, GRIN2B,
GRM7, GRM8, GSG1L, GSK3A, GSR, GSTM2, GSTP1, GUCY1B1, H1-3, HAUS6, HDAC4, HDLBP, HEATR1, HEATR5B, HECTD1, HECW2, HERC1, HERC2, HERPUD1, HGSNAT, HIPK3, HIVEP2, HMGXB3, HNF4A, HNRNPDL,
HNRNPM, HNRNPUL2, HNRNPUL2-BSCL2, HYPK, IDE, IDH2, IGF2R, IGSF9B, IMMT, INO80B, INO80B-WBP1, INO80D, INPP4A, INPP5F, IPO7, IQCJ-SCHIP1, IQGAP1, IREB2, IRS1, ITGA6, ITGB8, ITM2B, ITPKB, ITPR1, KAT2B,
KCNA4, KCND2, KCNJ10, KCNJ11, KCNK2, KDM5A, KDM6A, KLC4, KLHDC10, KMT2A, KMT2D, KNTC1, KPNA5, KRR1, L1CAM, LAMC1, LARP4, LARP4B, LEO1, LETM1, LGALS3, LGALS3BP, LGR4, LHX2, LIMA1,
LMBR1L, LMTK2, LNPK, LONP2, LRCH3, LRP11, LRRC41, LSM11, LUC7L3, LYST, MACIR, MADD, MAG, MAL, MAP3K5, MAP4K4, MAP7D2, MARCHF7, MARCKS, MAST2, MATR3, MBD5, MBLAC2, MBNL1, MCF2L2,
MCM3AP, MCU, MDFI, MED12L, MED13, MED28, MED6, MEGF10, MEIS2, MFN1, MGA, MGAT4B, MICAL3, MKNK2, MMS19, MOG, MPHOSPH8, MPHOSPH9, MPPE1, MPRIP, MPV17, MRM2, MRTFA, MRTFB, MT-ND5,
MTOR, MTREX, MTRFR, MYCBP2, MYH11, MYLK, MYO5A, MYO5B, MYO9A, NALF1, NAP1L4, NBEA, NCAM1, NCK1, NCS1, NDRG1, NDRG3, NDUFA13, NEDD4L, NEFM, NF1, NFASC, NFIA, NFYC, NIPAL3,
NISCH, NLGN1, NLGN4Y, NLN, NME1-NME2, NME2, NMNAT2, NMT1, NOL4, NOL9, NOTCH2, NPTX1, NPTX2, NRBP1, NRDC, NRXN3, NSF, NTN1, NTNG2, NUMB, NUP133, NUP153, NUP214, NUTF2, OLFM1,
OSBPL8, OSBPL9, OTUD7B, P4HB, PALS2, PAM, PAN3, PANK3, PARP8, PCDH1, PCDH19, PCDH20, PCDHAC2, PCED1A, PCLO, PCNX1, PDE1B, PDLIM7, PDRG1, PDZD2, PDZD8, PERP, PFKP, PGRMC2, PHACTR1,
PHAF1, PHF20L1, PHYH, PI15, PICALM, PIK3C3, PIK3R1, PIM3, PITPNM3, PITRM1, PLAT, PLEC, PLEKHO2, PLXNA4, PLXNB3, PM20D2, PNISR, POGZ, PPFIBP1, PPIL4, PPM1E, PPP1R12A, PPP2R2B, PPP3CB, PPP6R3,
PPTC7, PREX1, PRICKLE2, PRKAR1A, PRPF8, PRRC2B, PRRC2C, PSMC5, PSMD14, PTAR1, PTEN, PTPRD, PTPRF, PTPRK, PTPRO, PYURF, QRICH1, QTMAN, RAB21, RAB23, RAB3GAP2, RABGAP1, RAF1, RALA, RALGAPA1,
RALGAPB, RANBP10, RANBP6, RAPGEF1, RAPGEF6, RASGEF1A, RASGRF1, RBBP6, RBM3, RBM5, RBPJ, RC3H2, RELCH, REPS2, RFX7, RHOA, RIC3, RNF19A, RNF26, ROBO1, ROCK2, RORB, RPL14, RPS6KB1, RPUSD3,
RSRC2, RTL5, RTRAF, RXRA, SACS, SAFB, SAMD12, SAP18, SAP30L, SC5D, SCHIP1, SCN8A, SCPEP1, SEC31A, SECISBP2L, SEL1L, SELENOH, SEPHS1, SEPTIN6, SERBP1, SESN3, SEZ6L2, SF3A1, SGIP1, SH3D19,
SH3PXD2A, SIN3A, SIRAL1, SKIL, SLC11A2, SLC17A5, SLC20A2, SLC23A2, SLC25A5, SLC26A11, SLC2A13, SLC31A2, SLC32A1, SLC35A3, SLC35F1, SLC38A2, SLC4A10, SLC52A2, SLC6A13, SLC9B2, SLF1, SLU7, SMAD7, SMARCAD1, SMC1A,
SMG1, SNRNP200, SNURF, SOX2, SOX4, SOX9, SP3, SPAG9, SPATS2, SPDL1, SPHKAP, SPTAN1, SPTBN1, SREBF2, SRF, SRRM2, SSR3, SSRP1, ST3GAL4, STAM2, STAU2, STIM1, STK4, STRBP, STRN,
STXBP1, STXBP3, SYCP2, SYNCRIP, SYNE2, SYNM, SYNRG, SYTL5, TANGO2, TASOR2, TBC1D20, TBC1D25, TCEAL7, TCEAL9, TCF7L2, TET2, TFAM, THBS1, THOC2, THOC7, TIRAP, TJP1, TLCD4, TLK1, TLK2,
TM9SF2, TMBIM1, TMED7, TMEM268, TMEM9, TMF1, TMOD2, TMPRSS2, TMX1, TNPO1, TNRC6B, TNS1, TOE1, TOGARAM1, TOM1L2, TOP2B, TOPORS, TPR, TRAF4, TRAM1, TRAPPC12, TRIM44, TSPAN13, TSPAN14, TTC21B,
TTC28, TTN, TUB, TUBB, TUBGCP4, TXNDC9, U2AF2, UBA1, UBA6, UBE2K, UBE2O, UBE2Q1, UBE2V2, UBR1, UBTF, UCHL1, UNC119, UNC13C, UPF1, UPF2, URB1, USO1, USP13, USP22, USP25,
USP33, USP34, USP46, UTP15, UTP6, UTY, VCPIP1, VDAC2, VPS13C, VWA5B2, WARS1, WDFY3, WDR26, WDR33, WDR45, WLS, WWC2, WWP1, XK, XPOT, XPR1, XRN2, YEATS2, ZBTB10, ZBTB39,
ZBTB43, ZDHHC23, ZER1, ZFAND2B, ZFC3H1, ZFP91, ZFR, ZNF207, ZNF236, ZNF570, ZNF618, ZNF664, ZNF704, ZNF710, ZSWIM6
